# GCUUUGA

Organism: Gallus gallus
Source: miEAA, miRBase Seed family mature

microRNAs (1):
gga-miR-7459-5p
